# protein K69-linked ufmylation

Organism: Bos taurus
Source: Gene Ontology annotations
Aspect: biological process
Evidence codes: IEA electronic annotation; ISS sequence or structural similarity

A protein ufmylation process in which a polymer of the ubiquitin-like protein UFM1 is formed by linkages between lysine residues at position 69 of the UFM1 monomers, is added to a protein.

Genes annotated directly (5):
- DDRGK1 (DDRGK domain containing 1): involved in, IEA; ISS
- UBA5 (ubiquitin like modifier activating enzyme 5): involved in, IEA; ISS
- UFC1 (ubiquitin-fold modifier conjugating enzyme 1): involved in, ISS
- UFL1 (UFM1 specific ligase 1): involved in, IEA; ISS
- UFM1 (ubiquitin fold modifier 1): involved in, ISS; IEA

Identifier: GO:1990592
Parent terms: is a protein polyufmylation
